modulation of chemical synaptic transmission (GO:0050804)
Mus musculus, miEAA, GO Annotations indirect mature

microRNAs (209):
mmu-miR-155-5p, mmu-miR-672-3p, mmu-miR-696, mmu-miR-488-3p, mmu-miR-1970, mmu-miR-499-5p, mmu-miR-124-3p, mmu-miR-875-3p, mmu-miR-129-5p, mmu-miR-466n-5p, mmu-miR-106b-5p, mmu-miR-152-3p, mmu-miR-466b-3p, mmu-miR-3970, mmu-miR-325-3p, mmu-miR-3093-5p, mmu-miR-3113-5p, mmu-miR-210-3p, mmu-miR-466h-5p, mmu-miR-466p-5p, mmu-miR-883a-3p, mmu-miR-1958, mmu-miR-677-5p, mmu-miR-100-5p, mmu-miR-451a,
mmu-miR-130a-3p, mmu-miR-322-5p, mmu-miR-5120, mmu-miR-324-3p, mmu-miR-27a-3p, mmu-miR-1906, mmu-miR-466k, mmu-miR-760-5p, mmu-miR-546, mmu-miR-203-3p, mmu-miR-10a-5p, mmu-miR-148a-3p, mmu-miR-377-3p, mmu-miR-883b-3p, mmu-miR-204-5p, mmu-miR-339-5p, mmu-miR-19a-3p, mmu-miR-376b-3p, mmu-miR-26a-5p, mmu-miR-541-5p, mmu-miR-1955-3p, mmu-miR-190a-5p, mmu-miR-301b-3p, mmu-miR-34b-5p, mmu-miR-466d-3p,
mmu-miR-297b-5p, mmu-miR-466m-3p, mmu-miR-691, mmu-miR-329-3p, mmu-miR-99b-5p, mmu-miR-20a-5p, mmu-miR-136-5p, mmu-miR-466a-3p, mmu-miR-7b-5p, mmu-miR-142a-5p, mmu-miR-1192, mmu-miR-466m-5p, mmu-miR-200a-3p, mmu-miR-344d-3p, mmu-miR-511-3p, mmu-miR-375-3p, mmu-miR-466i-5p, mmu-miR-7a-5p, mmu-miR-7013-3p, mmu-miR-143-3p, mmu-miR-743b-5p, mmu-miR-761, mmu-miR-346-5p, mmu-miR-1896, mmu-miR-130b-3p,
mmu-miR-674-5p, mmu-miR-29c-3p, mmu-miR-301a-3p, mmu-miR-200c-3p, mmu-miR-758-3p, mmu-miR-137-3p, mmu-miR-340-5p, mmu-miR-1198-5p, mmu-miR-3082-3p, mmu-miR-146a-5p, mmu-miR-3089-5p, mmu-miR-148b-3p, mmu-miR-5098, mmu-miR-883a-5p, mmu-miR-466e-5p, mmu-miR-471-3p, mmu-miR-195a-5p, mmu-miR-692, mmu-miR-466i-3p, mmu-miR-3100-3p, mmu-miR-3473d, mmu-miR-10b-5p, mmu-miR-211-5p, mmu-miR-93-5p, mmu-miR-669c-3p,
mmu-miR-669i, mmu-miR-3098-3p, mmu-miR-186-5p, mmu-miR-149-5p, mmu-miR-342-3p, mmu-miR-466f-3p, mmu-miR-466d-5p, mmu-miR-362-3p, mmu-miR-1199-5p, mmu-miR-384-3p, mmu-miR-804, mmu-miR-187-3p, mmu-miR-542-3p, mmu-miR-494-3p, mmu-miR-599, mmu-miR-362-5p, mmu-let-7b-5p, mmu-miR-574-5p, mmu-miR-3074-5p, mmu-miR-344e-3p, mmu-miR-5101, mmu-miR-125b-5p, mmu-miR-466j, mmu-miR-495-3p, mmu-miR-3074-2-3p,
mmu-miR-592-5p, mmu-miR-99a-5p, mmu-miR-1892, mmu-miR-484, mmu-miR-669n, mmu-miR-3065-5p, mmu-miR-675-3p, mmu-miR-200b-3p, mmu-miR-448-3p, mmu-miR-669c-5p, mmu-miR-665-3p, mmu-miR-298-5p, mmu-miR-467g, mmu-miR-29b-3p, mmu-miR-668-3p, mmu-miR-489-3p, mmu-miR-466a-5p, mmu-miR-539-5p, mmu-miR-328-3p, mmu-miR-466l-3p, mmu-miR-15a-5p, mmu-miR-1960, mmu-miR-3572-3p, mmu-miR-1187, mmu-miR-24-3p,
mmu-miR-466c-3p, mmu-miR-202-5p, mmu-miR-181a-5p, mmu-miR-3473c, mmu-miR-466l-5p, mmu-miR-29a-3p, mmu-miR-297b-3p, mmu-miR-466o-3p, mmu-miR-669f-3p, mmu-miR-743b-3p, mmu-miR-741-3p, mmu-miR-297a-5p, mmu-miR-466q, mmu-miR-676-3p, mmu-miR-532-3p, mmu-miR-106a-5p, mmu-miR-669m-5p, mmu-miR-466n-3p, mmu-miR-874-3p, mmu-miR-669b-5p, mmu-miR-1b-5p, mmu-miR-7a-1-3p, mmu-miR-151-3p, mmu-miR-182-3p, mmu-miR-466e-3p,
mmu-miR-16-5p, mmu-miR-467f, mmu-miR-141-3p, mmu-miR-425-5p, mmu-miR-343, mmu-miR-223-3p, mmu-miR-19b-3p, mmu-miR-30e-5p, mmu-miR-1264-3p, mmu-miR-694, mmu-miR-497a-5p, mmu-miR-1907, mmu-miR-128-3p, mmu-miR-125a-5p, mmu-miR-1195, mmu-miR-214-3p, mmu-miR-335-3p, mmu-miR-743a-3p, mmu-miR-3102-3p, mmu-miR-9-5p, mmu-miR-410-3p, mmu-miR-669d-5p, mmu-miR-706, mmu-miR-669m-3p, mmu-miR-669j,
mmu-miR-17-5p, mmu-miR-466p-3p, mmu-miR-683, mmu-miR-297c-5p, mmu-miR-1903, mmu-miR-3969, mmu-miR-3470a, mmu-miR-15b-5p, mmu-miR-7a-2-3p
